nitric oxide dioxygenase activity, heme protein as donor
Canis lupus familiaris, Gene Ontology annotations

Catalysis of the reaction: Fe(II)-heme b-[protein] + nitric oxide + O2 = Fe(III)-heme b-[protein] + nitrate.

Identifier: GO:0141118
Parent terms: is a oxidoreductase activity, acting on a heme group of donors
Aspect: molecular function
Evidence codes: IEA electronic annotation

Genes annotated directly (1):
- CYGB (cytoglobin): enables, IEA
